Structure: presumptive spinal cord
Species: Danio rerio
Database: Alliance of Genome Resources curated wild-type expression
Description: Embryonic structure part of the posterior presumptive neural plate that is fated to become the spinal cord.
Identifier: ZFA:0000417
Synonyms: presumptive spinal cord neural keel; presumptive spinal cord neural plate; presumptive spinal cord neural rod
Parent terms: is a embryonic structure; part of posterior presumptive neural plate
Aspect: zebrafish anatomy

Genes expressed here (1):
- hnf1ba (HNF1 homeobox Ba): (Gastrula:75%-epiboly, RNA in situ) PMID:15175248
